Transcription factor: ZNF697 (zinc finger protein 697)
Species: Homo sapiens
Database: ChEA3, Enrichr query co-occurrence library
Content: the 300 genes that most often appear with the factor in gene lists submitted for enrichment analysis

Co-occurring genes (299):
EGR1, BHLHE40, IER3, DUSP5, PXDN, PHLDA1, JUN, ATF3, DDIT4, DUSP6, KLF6, GDF15, SERPINB8, ERRFI1, HOOK2, HBEGF, FOSL1, NCOA3, TNFAIP3, MAFF, HHAT, SGK1, CDKN1A, DUSP12, TRIB1,
GADD45A, CXCL8, SERPINE1, PTGS2, THBS1, PPP1R15A, MELTF, VEGFA, LIF, FOS, SMIM29, VSIG2, SPRY4, HOOK1, SLC7A11, LRIG1, GEM, CCND1, PMEPA1, DUSP4, HMOX1, CSRNP1, UPP1, ENC1, DDR2,
PMAIP1, DUSP10, TRAF3, CNTN1, ADM, EPHA2, RHOB, ZC3H12C, CD44, IRS2, INHBA, CREB5, FOSL2, IRAK2, BIRC3, ICAM1, PLAUR, JUNB, PLK2, GADD45B, TRIB3, EGR3, SMAD7, SOCS3, ABL2,
PFKFB3, SESN2, SOX4, NELL2, SLC7A5, AURKB, RND3, GPAT3, SDC4, SPSB1, RGS2, CCN1, DLEC1, EFNB2, CEBPB, NEDD4L, ETS1, ARL4C, ABTB2, STC2, NFIL3, SPRY2, JAG1, NFKBIZ, NIBAN1,
DDIT3, TNFRSF12A, KLF4, PLK3, PLAU, CXCL2, BTG1, BCAR3, MYO10, ETS2, BTG2, E2F7, ELL2, CELSR1, GATD3, MYC, LAMB3, RGS16, POLR1B, SLC2A3, NAMPT, KLF10, PHLDA2, CHD6, BHLHE41,
FBXO32, IER5, MCL1, MAP1B, ID1, PCDHB16, ITM2C, IL1B, MXD1, HMGA2, EGR2, EPAS1, SLC2A1, AKAP12, NFKBIA, CTDSP2, TNFAIP2, PLPPR3, RELB, GNPDA1, TGM2, SERPINE2, MFSD2A, PDE4DIP, NUAK1,
EREG, CPEB4, ARHGAP42, SMAD3, SPHK1, LONP1, ETV5, FHL2, LMO4, ID3, EMP1, CYP1B1, G0S2, ARID5B, ID2, TNFRSF21, NFKB2, NR4A2, RAI14, PRKCSH, ABCA1, IL6, ZFP36L1, MAP3K8, CLIC4,
FSCN1, SLC6A6, ITGB8, IFIT3, TIMP3, CD55, PLXNA2, PRNP, DHX8, SQSTM1, SOX9, MICAL2, DPYSL2, INSIG1, CXCL10, CCND2, RCAN1, FNDC3B, LPAR1, SIPA1L2, ARRDC3, ZC3H12A, NAV2, PGM2L1, FN1,
PDE4B, PKN1, BCL6, SKIL, SOCS2, LCOR, VIM, PLPP3, MTHFD2, ARRDC4, CEMIP2, ITPRIP, SLC20A1, CHST15, IRF2BP2, LDLR, HIVEP2, NABP1, TNC, PRSS23, IL1A, CSTB, CDC42EP2, NAV1, NT5E,
CCL2, SLC38A2, CCN2, PHGDH, MT2A, TMEM158, GRB10, IGFBP3, IRF1, SRCAP, KLF5, ISG20, TENT5A, NEURL1, LAMC2, FRMD6, OSER1, CDC42EP3, CDK6, ZFHX3, NRP1, CITED2, PPIF, PDPK1, COLEC11,
PTX3, PRDM1, HDAC9, TGFBI, LRATD2, CCL20, FZD9, SRGAP1, MARCKS, CD83, AHNAK2, KDM6B, FOSB, CDCP1, DRAM1, TGIF1, CD274, SMOX, NFIA, CXXC1, BCL11A, KCNMA1, ST3GAL1, KLF9, KLF7,
SLC38A1, TNS3, BASP1, CAV1, SLFN5, COL1A1, VCAN, ALCAM, SH2B3, TRAF1, CSF1, PLOD2, CHST11, ACTN1, IL6R, NREP, TENT5C, CXCL3, YPEL2, ITGA5, NOCT, LOXL2, TINAGL1, CLU
